Organism: Homo sapiens
Source: Probes & Drugs

Targets (14):
- HSD17B10 (hydroxysteroid 17-beta dehydrogenase 10): biochemical pActivity 5.5
- MAPK1 (mitogen-activated protein kinase 1): biochemical pActivity 4.75
- TP53 (tumor protein p53): biochemical pActivity 5.25
- FFP: biochemical pActivity 4.7
- MAPT (microtubule associated protein tau): biochemical pActivity 4.85
- FBXO3 (F-box protein 3): biochemical pActivity 4.75
- LMNA (lamin A/C): biochemical pActivity 5.5
- ALDH1A1 (aldehyde dehydrogenase 1 family member A1): biochemical pActivity 6.35
- RORC (RAR related orphan receptor C): biochemical pActivity 4.7
- HPGD (15-hydroxyprostaglandin dehydrogenase): biochemical pActivity 4.8
- ALOX15 (arachidonate 15-lipoxygenase): biochemical pActivity 6.1
- KDM4E (lysine demethylase 4E): biochemical pActivity 5.1
- CYP3A4 (cytochrome P450 family 3 subfamily A member 4): biochemical pActivity 4.7
- ALOX12 (arachidonate 12-lipoxygenase, 12S type): biochemical pActivity 4.4

Compound: PD000449
